Organism: Mus musculus
Source: MSigDB 2026.2.Mm, GO biological process

Members (1078):
1700009N14Rik, A1cf, Aacs, Abat, Abca1, Abca12, Abca13, Abca3, Abca5, Abca7, Abca8a, Abca8b, Abcb11, Abcb4, Abcc8, Abcg1, Abcg4, Abl1, Abr, Ace2, Acsl1, Acsl3, Acsl4, Acsl5, Acsl6,
Actn2, Actn4, Acvr2a, Adam9, Adcy8, Adcyap1, Adcyap1r1, Add1, Adipoq, Adipor2, Adora1, Adora2a, Adora2b, Adora3, Adrb1, Adrb2, Ager, Agt, Agtr1a, Ahcyl1, Ahi1, Ahsg, Aimp1, Ak1, Akap5,
Akap6, Akap7, Akt1, Akt2, Akt3, Aldoa, Alms1, Alox12b, Alox5, Amigo1, Amph, Ang, Ang2, Ang4, Ang5, Ang6, Angpt1, Ank2, Ank3, Ankfy1, Ankrd1, Ano6, Anp32b, Anxa1, Anxa2,
Aoc3, Ap1g1, Ap2a1, Ap2b1, Ap2m1, Apbb1, Apbb3, Apela, Apln, Aplnr, Apoa1, Apoa2, Apoe, App, Appl1, Appl2, Aqp1, Aqp2, Arap1, Arc, Arf1, Arf6, Arhgef11, Arhgef5, Arhgef7,
Arl6ip1, Arrb1, Arrb2, Asic2, Asph, Atad1, Atf4, Atg5, Atg7, Atp13a2, Atp1b1, Atp1b2, Atp1b3, Atp2a1, Atp2b1, Atp2b2, Atp2c1, Atp2c2, Atp5if1, Atp7a, Atp8a1, Atp8a2, Atpsckmt, Avp, Avpr1a,
Avpr1b, Axl, Azin1, Azin2, B2m, B3gat3, Bad, Bag3, Baiap3, Bak1, Bax, Bcap31, Bcl2l1, Bcr, Bdkrb1, Bglap, Bglap2, Bicd1, Bin1, Blk, Bmp2, Bmp4, Bmp6, Bok, Borcs5,
Braf, Brca1, Bsg, Btk, C1qtnf1, C1qtnf12, C1qtnf2, C1qtnf3, C2, C2cd2l, C2cd5, C3, Cacna1b, Cacna1c, Cacna1d, Cacna1e, Cacna1g, Cacna1h, Cacna1i, Cacna2d1, Cacnb2, Cacnb3, Cacnb4, Cacng2, Cacng3,
Cacng4, Cacng8, Cadps, Cadps2, Calr, Caly, Camk1, Camk1d, Camk2a, Camk2n1, Camk4, Camp, Capn10, Capn3, Car2, Cartpt, Cask, Casq1, Casr, Cav1, Cav3, Cbl, Cbll1, Cck, Cckar,
Cckbr, Ccl19, Ccl2, Ccl21a, Ccl3, Ccl5, Ccr1, Ccr1l1, Ccr7, Cd14, Cd151, Cd160, Cd177, Cd19, Cd209b, Cd2ap, Cd300lf, Cd36, Cd38, Cd4, Cd47, Cd5l, Cd63, Cdc42, Cdh1,
Cdh2, Cdh3, Cdk1, Cdk5, Cdk5r2, Cebpb, Cemip, Cep131, Cep290, Ces1a, Ces1e, Ces1f, Ces1g, Cfp, Chmp2a, Chp1, Chp2, Chrm1, Chrnb2, Ckap5, Clasp1, Clasp2, Clcf1, Clcn2, Cldn16,
Clec4b1, Clec7a, Clip3, Cln3, Cltrn, Clu, Cnksr3, Cnst, Cntf, Cntn1, Coa8, Colec10, Colec11, Commd1, Cpb2, Cpsf6, Cracr2a, Creb1, Creb3, Crebl2, Crh, Crhr1, Crhr2, Ctdspl2, Ctss,
Cx3cl1, Cxcl1, Cxcl10, Cxcl12, Cxcl9, Cxcr3, Cxcr4, Cyba, Cyp19a1, Cyp27b1, Cyp2j5, Cyp4f15, Dab2, Dbi, Dctn1, Dcx, Dennd5b, Dgkd, Dhx9, Dlg1, Dll1, Dmap1, Dnm1, Dnm1l, Dnm2,
Dnm3, Doc2a, Doc2b, Doc2g, Dock2, Dpp6, Dpysl2, Drd1, Drd2, Dspp, Dtnbp1, Dync1h1, Dynll1, Ecrg4, Ect2, Edem1, Edem2, Edn1, Edn2, Edn3, Ednra, Eef2k, Eepd1, Efcab7, Efna5,
Egf, Egfr, Ehd1, Ehd2, Ehd3, Eipr1, Emd, Ep300, Erbb3, Erbb4, Erc1, Erc2, Erfe, Ergic3, Exoc2, Exph5, Ezr, F2, F2r, F2rl1, F2rl3, Fabp3, Fam170a, Fasl, Fcer1a,
Fcer1g, Fcgr1, Fcgr2b, Fcgr3, Fcnb, Fez1, Ffar1, Ffar4, Fga, Fgb, Fgf12, Fgf13, Fgf14, Fgf15, Fgf21, Fgfr1, Fgfr4, Fgg, Fgr, Fhl1, Flna, Flot1, Fmr1, Foxl2, Fpr2,
Frmd4a, Fto, Fxyd1, Fxyd2, Fxyd3, Fxyd4, Fxyd5, Fxyd6, Fxyd7, G6pd2, G6pdx, Gab2, Gabbr1, Gal, Galr1, Gas6, Gata1, Gata2, Gcg, Gck, Gh, Ghrh, Ghrhr, Ghrl, Gimap3,
Gimap5, Gip, Gipr, Gja1, Gjc2, Gli3, Glp1r, Glrx, Glud1, Glul, Gm28040, Gnaq, Gnas, Golph3, Golph3l, Gpc3, Gpd1l, Gper1, Gpihbp1, Gpld1, Gpr158, Gpr18, Gpr27, Gpr39, Gpr68,
Gprc6a, Gps2, Grem1, Grik1, Grin1, Grin2b, Grk2, Grm5, Grm6, Grp, Gsk3a, Gsk3b, Gsto1, H1f1, Hamp, Hamp2, Hbp1, Hcar2, Hcfc1, Hcls1, Hcn1, Hcrt, Hdac3, Heph, Hfe,
Hgs, Hif1a, Hip1, Hip1r, Hnf1a, Hnrnpm, Homer1, Hrh3, Hsp90aa1, Hsp90ab1, Hspa8, Htr2c, Htr3a, Htr3b, Htr6, Hyal2, Hyal3, Ice1, Ier3ip1, Ifng, Igf1, Ighe, Ighg1, Ighg2b, Ighg2c,
Ighg3, Ighm, Ikbkb, Il13, Il15, Il15ra, Il1a, Il1b, Il2rb, Il2rg, Il4, Il4ra, Il6, Ildr1, Inhbb, Inpp5k, Ins1, Ins2, Insr, Ipo5, Irs1, Irs2, Isl1, Itga2, Itgam,
Itgb1, Itgb2, Itgb2l, Itln1, Itpr1, Itsn1, Jak2, Jak3, Jup, Kcna1, Kcnb1, Kcnc1, Kcnc2, Kcne1, Kcne2, Kcne3, Kcne5, Kcnh2, Kcnip2, Kcnj11, Kcnj2, Kcnk3, Kcnmb1, Kcnn2, Kcnn4,
Kcnq1, Kctd7, Khdrbs1, Kif20b, Kif3a, Kif5b, Kiss1r, Klf15, Kmo, Lamp1, Lbp, Lcn2, Ldlrap1, Lep, Lepr, Lgals3, Lhcgr, Lif, Lilra5, Lipc, Lipg, Lman2, Lpar3, Lpcat3, Lpl,
Lrat, Lrp1, Lrp2, Lrrc26, Lrrc38, Lrrc52, Lrrc55, Lrrc8a, Lrrk2, Lyar, Lypd10, Lypd11, Magi2, Map1lc3b, Map2, Map2k6, Mapk1, Mapk14, Mapk9, Masp1, Masp2, Mavs, Mbl1, Mbl2, Mc5r,
Mchr1, Mcu, Mdm2, Mecp2, Mef2a, Mertk, Met, Mex3b, Mff, Mfge8, Mfn2, Mib1, Micu3, Mif, Mlc1, Mllt6, Mlxipl, Mmp13, Mpc2, Mpo, Mrgpre, Ms4a1, Ms4a2, Msn, Mtmr2,
Myb, Myh10, Myh9, Mylk, Myo18a, Myo5a, Myo5b, Myom1, Myrip, Nadk, Nat8l, Ncbp2, Nckap1l, Ncoa6, Ncs1, Nedd4, Nedd4l, Negr1, Nell2, Neurod1, Nf2, Nfe2l2, Nfkb1, Nherf1, Nherf2,
Nipsnap2, Nkx2-5, Nkx3-1, Nkx6-1, Nlgn1, Nlgn2, Nlgn3, Nmb, Nmu, Nnat, Nod2, Nos1, Nppa, Npr3, Npsr1, Nr0b2, Nr1h2, Nr1h3, Nr1h4, Nr3c1, Nr4a3, Nrde2, Nsf, Ntf3, Ntsr1,
Nucb2, Numa1, Nutf2, Oaz1, Oaz2, Oaz3, Ocln, Oga, Opn3, Oprk1, Or51e2, Orai1, Osbp, Osbpl8, Oxct1, Oxt, Oxtr, P2rx1, P2rx4, P2rx5, P2rx7, P2ry1, P2ry12, P2ry2, P2ry6,
Pard3, Pard6a, Park7, Pck2, Pclo, Pcm1, Pcnt, Pcp4, Pcsk1, Pcsk9, Pdcd10, Pdcd6ip, Pdgfb, Pdgfrb, Pdpk1, Pdx1, Pex5l, Pfkfb1, Pfkfb2, Pfkm, Pgap1, Pgrmc1, Picalm, Pick1, Pik3r1,
Pik3r2, Pim1, Pink1, Pirt, Pitpnm2, Pla2g10, Pla2g3, Pla2g4a, Pla2g4e, Pla2g5, Pla2g6, Pla2g7, Pla2r1, Plaa, Plcd1, Plcg1, Plcg2, Pld2, Pld3, Pld4, Plk2, Plk3, Plp1, Pltp, Pmch,
Pofut3, Pofut4, Pon1, Pou4f2, Ppard, Pparg, Ppia, Ppid, Ppm1a, Ppp3ca, Ppp3cb, Ppp3cc, Ppp3r1, Ppp3r2, Ppt1, Prap1, Prelid1, Prkaca, Prkca, Prkcd, Prkce, Prkci, Prkcq, Prkcz, Prkd1,
Prkg1, Prkn, Prl, Prl2a1, Prl2b1, Prl2c1, Prl2c2, Prl2c3, Prl2c5, Prl3b1, Prl3c1, Prl3d1, Prl3d2, Prl4a1, Prl5a1, Prl6a1, Prl7a1, Prl7a2, Prl7b1, Prl7c1, Prl7d1, Prl8a6, Prl8a8, Prl8a9, Pros1,
Prpf4b, Prr5l, Prrt2, Prss8, Psen1, Psmd9, Ptafr, Ptch1, Ptgdr2, Ptger2, Ptger3, Ptger4, Ptges, Ptgs2, Pth, Ptk2, Ptpn11, Ptpn22, Ptpn23, Ptpn5, Ptprc, Ptprj, Ptprm, Ptx3, Pycard,
Rab15, Rab21, Rab27a, Rab27b, Rab29, Rab2b, Rab31, Rab34, Rab3a, Rab3b, Rab3d, Rab3gap1, Rab5a, Rab7, Rab8b, Rab9, Rac1, Rack1, Ran, Rap1a, Rap1gap, Rapgef1, Rapgef3, Rapgef4, Rasa1,
Rasl10b, Rasl2-9, Rbm22, Rbp4, Rdx, Reln, Repin1, Retn, Rfx6, Rgcc, Rgn, Rgs7, Rhbdd1, Rhoq, Rimbp2, Rims1, Rims2, Riok2, Ripor1, Rnasel, Rph3a, Rph3al, Rtn4, Rufy3, Rufy4,
Runx1, Rxra, S100a1, S100a10, S100a8, S100a9, Scamp5, Scn1b, Scn2b, Scn3b, Scn4b, Scn5a, Scp2, Sct, Sdc1, Sdc4, Sdcbp, Sec24a, Sele, Selenot, Serp1, Serpine1, Sfn, Sfrp4, Sftpa1,
Sftpd, Sgip1, Sgk1, Sh3gl1, Shh, Siglech, Sirpa, Sirpb1a, Sirt1, Sirt3, Sirt6, Siva1, Slc11a1, Slc12a2, Slc17a8, Slc18a1, Slc18a3, Slc1a2, Slc25a12, Slc25a4, Slc26a4, Slc26a6, Slc26a9, Slc2a2, Slc30a3,
Slc30a8, Slc34a1, Slc36a2, Slc38a3, Slc4a8, Slc6a1, Slc6a4, Slc7a5, Smad4, Smim43, Smo, Smpd1, Smpd3, Snap25, Snap91, Snca, Snf8, Snx4, Sod1, Sorbs1, Sorl1, Sox11, Sox4, Spag5, Sphk1,
Sphk2, Spp1, Src, Sri, Sstr4, Stac, Stac2, Stac3, Stam, Stap1, Stat3, Stc1, Stim1, Stim2, Stimate, Stk11, Stk39, Strit1, Stx11, Stx18, Stx1a, Stx1b, Stx4a, Stxbp1, Stxbp2,
Stxbp5, Stxbp5l, Sybu, Syk, Syne1, Syngr3, Synj1, Synj2bp, Syt1, Syt10, Syt11, Syt13, Syt2, Syt3, Syt4, Syt5, Syt7, Syt8, Syt9, Sytl2, Sytl4, Tac1, Tac4, Tacr1, Tacr2,
Tacr3, Tardbp, Tbc1d20, Tbc1d5, Tcaf1, Tcf7l2, Tek, Tenm1, Tert, Tesc, Tfr2, Tgfb1, Tgfb2, Tgfb3, Thy1, Tlr2, Tlr4, Tm7sf3, Tmed10, Tmem132a, Tmem181a, Tmem30a, Tmem97, Tmf1, Tnf,
Tnfrsf11a, Tnfrsf1a, Tnfsf11, Tomt, Tor1a, Tpr, Trdn, Trem2, Trf, Trh, Triap1, Trim28, Trim46, Trpa1, Trpc1, Trpc3, Trpc4, Trpc6, Trpm2, Trpm4, Trpm5, Trpv1, Trpv2, Trpv3, Tsg101,
Tspo, Ttn, Tub, Tulp1, Tunar, Uaca, Ubr5, Ucn, Ucn3, Unc13a, Unc13b, Unc13d, Vamp2, Vamp8, Vdr, Vegfa, Vegfc, Vmp1, Vps11, Vps28, Vps35, Vps4a, Vps4b, Vsnl1, Vtn,
Washc1, Wasl, Wfs1, Wipf1, Wls, Wnk1, Wnk2, Wnk3, Wnk4, Wnt3a, Wnt5a, Xbp1, Xcl1, Xpo4, Xrcc4, Ywhae, Zc3h12a, Zdhhc2, Zdhhc7, Zdhhc8, Zfand1, Zfp13, Zfp384, Zic1, Znrf1,
Znrf2, Zp3, Zpr1

Gene set: GOBP_POSITIVE_REGULATION_OF_TRANSPORT
positive regulation of transport
Exact source: GO:0051050
